Organism: Homo sapiens
Source: Probes & Drugs

Targets (4):
- PKM (pyruvate kinase M1/2): biochemical pActivity 6.65
- KDM4E (lysine demethylase 4E): biochemical pActivity 4.5
- AMPC: biochemical pActivity 6.5
- PKLR (pyruvate kinase L/R): biochemical pActivity 5.85

Compound: ML083
